GLOFITAMAB
Homo sapiens, DGIdb

Targets (4):
- CD3G (CD3 gamma subunit of T-cell receptor complex): binder; ChEMBL
- MS4A1 (membrane spanning 4-domains A1): antibody, binder; ChEMBL, GuideToPharmacology
- CD3E (CD3 epsilon subunit of T-cell receptor complex): binder; ChEMBL
- CD3D (CD3 delta subunit of T-cell receptor complex): binder; ChEMBL
